Organism: Xenopus laevis
Source: Gene Ontology annotations
Aspect: molecular function
Evidence codes: IEA electronic annotation

Genes annotated directly: enables, IEA (4):
mat1a.L, mat2a.L, mat1a.S, mat2a.S

GO term: methionine adenosyltransferase activity
Catalysis of the reaction: ATP + L-methionine + H2O = phosphate + diphosphate + S-adenosyl-L-methionine.
Identifier: GO:0004478
Parent terms: is a transferase activity, transferring alkyl or aryl (other than methyl) groups
